# Intracellular Sterol Transport (GO:0032366)

Organism: Homo sapiens
Source: Enrichr library GO Biological Process 2026
Set type: genes annotated to a Gene Ontology biological process
Resource: http://www.geneontology.org/

Genes (16):
- RELCH (RAB11 binding and LisH domain, coiled-coil and HEAT repeat containing)
- STARD4 (StAR related lipid transfer domain containing 4)
- ABCG1 (ATP binding cassette subfamily G member 1)
- GRAMD1A (GRAM domain containing 1A)
- OSBPL2 (oxysterol binding protein like 2)
- GRAMD1B (GRAM domain containing 1B)
- NPC1 (NPC intracellular cholesterol transporter 1)
- VPS4A (vacuolar protein sorting 4 homolog A)
- STAR (steroidogenic acute regulatory protein)
- GRAMD1C (GRAM domain containing 1C)
- OSBP (oxysterol binding protein)
- ABCA1 (ATP binding cassette subfamily A member 1)
- SCP2 (sterol carrier protein 2)
- SERAC1 (serine active site containing 1)
- TSPO2 (translocator protein 2)
- NPC2 (NPC intracellular cholesterol transporter 2)
